Gene list: GOMF_HEXOSE_TRANSMEMBRANE_TRANSPORTER_ACTIVITY
Species: Homo sapiens
Database: MSigDB 2026.2.Hs, GO molecular function
Description: hexose transmembrane transporter activity
Exact source: GO:0015149

Members (23):
- PPBP (pro-platelet basic protein)
- SLC2A1 (solute carrier family 2 member 1)
- SLC2A10 (solute carrier family 2 member 10)
- SLC2A11 (solute carrier family 2 member 11)
- SLC2A12 (solute carrier family 2 member 12)
- SLC2A14 (solute carrier family 2 member 14)
- SLC2A2 (solute carrier family 2 member 2)
- SLC2A3 (solute carrier family 2 member 3)
- SLC2A4 (solute carrier family 2 member 4)
- SLC2A5 (solute carrier family 2 member 5)
- SLC2A6 (solute carrier family 2 member 6)
- SLC2A7 (solute carrier family 2 member 7)
- SLC2A8 (solute carrier family 2 member 8)
- SLC2A9 (solute carrier family 2 member 9)
- SLC45A1 (solute carrier family 45 member 1)
- SLC45A2 (solute carrier family 45 member 2)
- SLC5A1 (solute carrier family 5 member 1)
- SLC5A10 (solute carrier family 5 member 10)
- SLC5A11 (solute carrier family 5 member 11)
- SLC5A2 (solute carrier family 5 member 2)
- SLC5A3 (solute carrier family 5 member 3)
- SLC5A9 (solute carrier family 5 member 9)
- SLC60A2 (solute carrier family 60 member 2)
